MYCNwt
Homo sapiens, Enrichr library Enrichr Users Contributed Lists 2020

Set type: gene lists contributed by users
Resource: https://maayanlab.cloud/Enrichr

Genes (199):
CKAP5, TOP2B, TCERG1, BAG2, DPYD, FKBP8, NR0B1, NUDCD3, SMC6, CPSF1, RSAD1, USP7, CCT7, DENND3, DUSP11, POLR1B, NQO1, TGFB1, PGAM4, ILK, UGGT1, TCEAL1, CCZ1B, HGH1, POLR1A,
CAD, GSPT1, TNS2, ERAL1, XRN1, PANK4, PRIM1, PSMD14, NPRL3, PSMA6, VPS45, IQGAP3, DNA2, PHLDA2, PELO, MCM4, MTHFD1, PFDN4, RING1, HAUS3, CNP, NME1-NME2, CCAR2, NCAPD2, VWA8,
ALDH3B1, DMWD, DPP9, PFDN5, SDF2, LRRC41, PGAM1, PFDN2, PFAS, TOR4A, ALG1, DCAF7, PSMD1, DNAJC3, ZNF687, PSMD13, LDB1, DNMT1, DNAJC7, PRMT1, EXOC8, CUL1, TSG101, MIIP, PSMA5,
HPS3, ERCC2, PML, BSG, PITRM1, PGAM2, POLR1C, POM121C, MYOF, ITPR3, AMBRA1, RAB3GAP2, PSMA7, DNAJB12, RICTOR, NME1, POLR2A, HSPA1A, DYNLRB1, HAUS6, HAUS5, BAG5, GEMIN5, VPS4A, USP11,
VPS33A, ASCC3, DSP, RFC3, POLD1, SMC2, PFKM, CDCA8, BAG1, CBFB, CDK5RAP1, POLR2B, HSPBP1, DNAJB14, PFDN1, TDP2, CUL4A, CCT5, HIGD1A, SUPT6H, CCZ1, DCAF10, PSMA2, HSPA1B, PSMD11,
AKAP8, NPEPPS, SMG9, NT5DC2, DSC1, PON2, MED16, PFDN6, CCT2, FNDC3A, DNAJC16, MTCL2, NME2P1, HAUS1, SEC23IP, CCT8, CTAG1B, HAUS4, PSMD12, VBP1, RAD50, TCAF1, GNA11, SNAP47, PLEKHG4,
JUP, ZNHIT2, ALG1L2, GSPT2, TARS2, POM121, CYC1, AHCTF1, ACAD9, MYCBP2, RSRC1, MAEA, HPS6, LONP2, SFRP1, SAP30, RTN4, MRPL37, SEC24D, NME2, RECQL4, DDOST, POLR1D, SCCPDH, TRRAP,
BZW1, POM121B, LRWD1, MTR, LRBA, RHOBTB3, CC2D2A, SMCHD1, PCOLCE, PPAT, PSMA1, IRAK1, FBXO3, CUL7, COPS2, CTAG1A, DYNLRB2, USP22, GART, IFT56, RRM1, ELP2, RAF1, STIP1
